# chemical compound accumulation: decreased (galactose)

Organism: Saccharomyces cerevisiae S288C
Source: Saccharomyces Genome Database phenotype annotations

Genes whose perturbation gives this phenotype (1):
- UBX4 (Ubx4p): null, classical genetics, galactose-containing media | lithium chloride (30mM), 82-85% decrease in galactose levels after treatment with lithium in the presence of galactose PMID:31996377

Parent terms: is a chemical compound accumulation: decreased
